Disease: acromesomelic dysplasia 4
Species: Mus musculus
Database: Alliance of Genome Resources disease annotations
Description: An acromesomelic dysplasia that is characterized by disproportionate short stature due to mesomelic shortening of the limbs and that has material basis in homozygous mutation in the PRKG2 gene on chromosome 4q21.
Identifier: DOID:0081238
Synonyms: AMD4
Parent terms: is a autosomal recessive disease; is a acromesomelic dysplasia
Evidence codes: IEA electronic annotation

Associated genes (1):
- Prkg2 (protein kinase, cGMP-dependent, type II): implicated via orthology, IEA based on PRKG2 (Hsa)
